Pathway: sulfate activation for sulfonation
Species: Saccharomyces cerevisiae
Database: YeastCyc, ConsensusPathDB

Genes (2):
MET14, MET3
